Organism: Homo sapiens
Source: Gene Ontology annotations
Aspect: biological process
Evidence codes: IEA electronic annotation

Genes annotated directly (3):
- LGR4 (leucine rich repeat containing G protein-coupled receptor 4): involved in, IEA
- HES1 (hes family bHLH transcription factor 1): involved in, IEA
- HES5 (hes family bHLH transcription factor 5): involved in, IEA

Further genes annotated to more specific terms (5):
PAX2 PAX8 PKD1 SOX8 SOX9

GO term: metanephric nephron tubule morphogenesis
The process in which the anatomical structures of a metanephric nephron tubule are generated and organized. A metanephric nephron tubule is an epithelial tube that is part of the metanephric nephron, the functional part of the metanephros.
Identifier: GO:0072282
Parent terms: is a nephron tubule morphogenesis; is a metanephric tubule morphogenesis; part of metanephric nephron tubule development; part of metanephric nephron morphogenesis
Child terms with annotated genes: metanephric distal tubule morphogenesis (1); metanephric nephron tubule formation (4)
